Cytosolic threonine transfer rnas (TRNA-C-THR)
Drosophila melanogaster, FlyBase gene groups

Identifier: FBgg0000410
Parent terms: subgroup of Cytosolic transfer rnas (TRNA-C)
Child terms with annotated genes: Cytosolic threonine-tgt transfer rnas (TRNA-C-THR-TGT) (6); Cytosolic threonine-cgt transfer rnas (TRNA-C-THR-CGT) (3); Cytosolic threonine-agt transfer rnas (TRNA-C-THR-AGT) (9)

Cytosolic threonine-tgt transfer rnas (TRNA-C-THR-TGT) (6):
- tRNA:Thr-TGT-1-1 (transfer RNA:Threonine-TGT 1-1)
- tRNA:Thr-TGT-2-1 (transfer RNA:Threonine-TGT 2-1)
- tRNA:Thr-TGT-2-2 (transfer RNA:Threonine-TGT 2-2)
- tRNA:Thr-TGT-2-3 (transfer RNA:Threonine-TGT 2-3)
- tRNA:Thr-TGT-2-4 (transfer RNA:Threonine-TGT 2-4)
- tRNA:Thr-TGT-2-5 (transfer RNA:Threonine-TGT 2-5)

Cytosolic threonine-cgt transfer rnas (TRNA-C-THR-CGT) (3):
tRNA:Thr-CGT-1-2, tRNA:Thr-CGT-1-3, tRNA:Thr-CGT-1-1

Cytosolic threonine-agt transfer rnas (TRNA-C-THR-AGT) (9):
- tRNA:Thr-AGT-1-1 (transfer RNA:Threonine-AGT 1-1)
- tRNA:Thr-AGT-1-2 (transfer RNA:Threonine-AGT 1-2)
- tRNA:Thr-AGT-1-3 (transfer RNA:Threonine-AGT 1-3)
- tRNA:Thr-AGT-1-4 (transfer RNA:Threonine-AGT 1-4)
- tRNA:Thr-AGT-1-5 (transfer RNA:Threonine-AGT 1-5)
- tRNA:Thr-AGT-1-6 (transfer RNA:Threonine-AGT 1-6)
- tRNA:Thr-AGT-1-7 (transfer RNA:Threonine-AGT 1-7)
- tRNA:Thr-AGT-2-1 (transfer RNA:Threonine-AGT 2-1)
- tRNA:Thr-AGT-3-1Psi (transfer RNA:Threonine-AGT 3-1 pseudogene)
